LYRM7 (Homo sapiens): relations recorded in curated interaction databases

LYRM7 interacts with ACAD9 (BioGRID) [PMID 32877691]; AP2A1 (BioGRID) [PMID 35831314]; APP (BioGRID) [PMID 21832049]; ARRB1 (IntAct/BioGRID) [PMID 28514442, 33961781]; ATF6B (IntAct/BioGRID) [PMID 26186194, 28514442, 33961781]; AUH (BioGRID) [PMID 32877691]; CA10 (BioGRID) [PMID 26186194]; CLPP (BioGRID) [PMID 31056398, 32628020]; COQ9 (BioGRID) [PMID 27499296]; CS (BioGRID) [PMID 32877691, 34079125]; FASTKD5 (BioGRID) [PMID 32877691]; GATD3 (BioGRID) [PMID 32877691]; GFM1 (BioGRID) [PMID 32877691]; GRPEL2 (BioGRID) [PMID 26186194]; HINT2 (BioGRID) [PMID 33961781]; HNRNPL (BioGRID) [PMID 28611215]; HOGA1 (BioGRID) [PMID 26186194]; HSCB (IntAct/BioGRID) [PMID 24606901, 28380382]; HSPA9 (IntAct/BioGRID) [PMID 28380382]; HSPD1 (IntAct/BioGRID) [PMID 29568061]; ISCU (IntAct/BioGRID) [PMID 28380382]; KLHL22 (IntAct/BioGRID) [PMID 28514442]; LAMC1 (BioGRID) [PMID 35831314]; LONP1 (BioGRID) [PMID 32877691]; MDH2 (BioGRID) [PMID 32877691].
LYRM7 interacts with METTL17 (BioGRID) [PMID 32877691]; MGST3 (IntAct) [PMID 29568061]; MRM1 (BioGRID) [PMID 26186194, 29568061]; MRPL11 (BioGRID) [PMID 32877691]; MRPS26 (BioGRID) [PMID 32877691]; MRRF (BioGRID) [PMID 26186194, 32877691]; MTRF1L (BioGRID) [PMID 32877691]; NDUFAB1 (IntAct/BioGRID) [PMID 26186194, 27499296, 28514442, 33961781]; NOL10 (IntAct) [PMID 27184079]; OPTN (BioGRID) [PMID 33545068]; PC (BioGRID) [PMID 33961781]; PCNA (IntAct) [PMID 26030842]; PDHA1 (BioGRID) [PMID 34079125]; PDK1 (IntAct/BioGRID) [PMID 29568061]; PPA2 (IntAct/BioGRID) [PMID 26186194, 28514442, 33961781]; RAB40A (BioGRID) [PMID 26186194]; SAT1 (IntAct/BioGRID) [PMID 32296183]; SPATA20 (BioGRID) [PMID 27499296]; SSX2 (IntAct/BioGRID) [PMID 28514442]; SSX2B (IntAct/BioGRID) [PMID 28514442]; TMEM184A (IntAct/BioGRID) [PMID 28514442]; TRAP1 (BioGRID) [PMID 34079125]; TRMT61B (IntAct/BioGRID) [PMID 28514442, 29568061]; TSFM (BioGRID) [PMID 32877691]; UQCRFS1 (IntAct/BioGRID) [PMID 23168492, 27499296, 28380382, 33961781].
LYRM7 interacts with XPO7 (BioGRID) [PMID 35831314]; YTHDC1 (BioGRID) [PMID 34048709].